# regulation of protein glycosylation

Organism: Homo sapiens
Source: Harmonizome dataset GO Biological Process Annotations 2025
Set type: biological process
Association: gene-biological process associations from curated gene annotations
Measurement: association by literature curation

Any process that modulates the frequency, rate or extent of protein glycosylation. Protein glycosylation is the addition of a carbohydrate or carbohydrate derivative unit to a protein amino acid, e.g. the addition of glycan chains to proteins. (Gene Ontology, GO_0060049)

Genes (8):
- GOLGA2 (golgin A2)
- FKTN (fukutin)
- RAMP1 (receptor activity modifying protein 1)
- CHORDC1 (cysteine and histidine rich domain containing 1)
- ACER2 (alkaline ceramidase 2)
- ABCA2 (ATP binding cassette subfamily A member 2)
- SLC51B (SLC51 subunit beta)
- CCDC134 (coiled-coil domain containing 134)

Link: http://amigo.geneontology.org/amigo/term/GO:0060049
